Relations of Homo sapiens EIF1AY in MSigDB transcription factor motif sets, through Pathway Commons

EIF1AY has its expression controlled by E2F1; PAX4.